WM115
Homo sapiens, Harmonizome dataset CCLE Cell Line Gene Mutation Profiles

Set type: cell line
Association: gene-cell line associations by mutation of gene in cell line
Measurement: gene mutation by hybrid capture sequencing

Genes (94):
PIK3C2A, RXRA, BIRC6, PRKCI, PAX3, GUCY2C, NPR1, PLCB2, CLTCL1, GPR137, PCDH15, HIF1A, TRPS1, NF2, PPP1R3A, VEGFC, TEC, MAX, BMX, CEP43, ADGRG4, UNC13C, CDK11B, TCERG1L, ADAM28,
BCL9, CREB3L2, WNK4, FN1, MIEN1, PPARG, PRAG1, HGF, FBN1, STK31, ADCK1, DDX6, MAP3K14, FLI1, TTN, MCF2, TSSK1B, FGFR3, PKN1, NLRP1, SMAD4, TRIM33, EIF4E, ILK, AKAP12,
RPTOR, PIK3R1, MAF, ITGA7, SHH, NACA, FMN2, TOPBP1, AURKC, GRIA3, FLCN, HNF1A, EP300, NCAM1, CXCL12, RAPGEF2, RPS6KL1, PTPRT, PIK3C2G, KLK7, EPHA6, CTBP2, NR1H2, BRAF, LRP1B,
NEK3, MAML3, MAPKAPK3, DYRK1A, TMEM123, AAK1, ZNF423, MSH3, MYH10, NEXMIF, RPS6KA5, DST, ETV1, EDN1, DACH1, RBPJ, RECQL4, OBSCN, ADAM17
